Organism: Homo sapiens
Source: Human Phenotype Ontology gene annotations

Genes with this phenotype in their diseases (1):
- APP (amyloid beta precursor protein): cerebral amyloid angiopathy, APP-related (OMIM:605714, 3/4)

Phenotype: Recurrent cerebral hemorrhage
Recurrent bleeding into the parenchyma of the brain.
Identifier: HP:0004968
Synonyms: Recurrent cerebral haemorrhage; Recurrent hemorrhagic stroke
Parent terms: is a Cerebral hemorrhage
